GNF-PF-4418
Homo sapiens, DGIdb

Targets (9):
- IDH1 (isocitrate dehydrogenase (NADP(+)) 1): DTC
- ATAD5 (ATPase family AAA domain containing 5): DTC
- ATXN2 (ataxin 2): DTC
- HTT (huntingtin): DTC
- TDP2 (tyrosyl-DNA phosphodiesterase 2): DTC
- POLI (DNA polymerase iota): DTC
- PTBP1 (polypyrimidine tract binding protein 1): DTC
- GLP1R (glucagon like peptide 1 receptor): DTC
- GMNN (geminin DNA replication inhibitor): DTC
